Disease: congenital myasthenic syndrome 3C
Species: Drosophila melanogaster
Database: Alliance of Genome Resources disease annotations
Description: A congenital myasthenic syndrome characterized by autosomal recessive inheritance of postsynaptic neuromuscular junction defects, low amplitude of the miniature endplate potential and current, and early-onset muscle weakness that has material basis in compound heterozygous mutation in the CHRND gene on chromosome 2q37.
Identifier: DOID:0110664
Synonyms: CMS3C; congenital myasthenic syndrome 3C associated with acetylcholine receptor deficiency
Parent terms: is a autosomal recessive disease; is a congenital myasthenic syndrome
Evidence codes: IEA electronic annotation

Associated genes (2):
- nAChRalpha1 (nicotinic Acetylcholine Receptor alpha1): implicated via orthology, IEA based on CHRND (Hsa)
- nAChRbeta1 (nicotinic Acetylcholine Receptor beta1): implicated via orthology, IEA based on CHRND (Hsa)
